Schuurs-Hoeijmakers syndrome
Xenopus laevis, Alliance of Genome Resources disease annotations

An autosomal dominant intellectual developmental disorder that has material basis in an autosomal dominant mutation of the PACS1 gene on chromosome 11q13.1-q13.2.

Identifier: DOID:0070047
Synonyms: autosomal dominant intellectual developmental disorder 17; autosomal dominant mental retardation 17; MRD17; PACS1-RELATED CONDITION; SHMS
Parent terms: is a autosomal dominant intellectual developmental disorder; is a syndrome
Evidence codes: IEA electronic annotation

Associated genes (1):
- pacs1.L (phosphofurin acidic cluster sorting protein 1 L homeolog): implicated via orthology, IEA based on PACS1 (Hsa)
